Organism: Homo sapiens
Source: ChEA3 tissue library, other lower GI
Content: genes co-expressed with the factor in samples of this tissue

Co-expressed genes (300):
FUT3 ACSS2 CKMT1A CKMT1B PTPRH KHK TMPRSS2 NLRP6 GSDMB KCNK5 EPS8L3 CAMK2G MOGAT2 AKR1C3 GPA33 PLCB3 MYO1A NGEF TMEM253 DHRS11 DQX1 KRT20 PRAP1 CES2 CYP4F12
FABP1 EXOC3L4 FUT6 NR1I2 PCK2 YBX2 DDC MGAT4B CRYL1 CARD10 CHP2 SLC25A5 RAPGEFL1 PNLIPRP2 IL17RE CLDN15 CYP27A1 EFHD2 GRAMD4 MYO1D HKDC1 LGALS4 GGT6 DGKQ TMEM150B
RP11-77K12.7 TMEM171 CDHR2 PTGER4 RETSAT ADTRP PRR15L B3GALT5 CHRM4 ANO9 PFKFB4 ABCG8 TM6SF2 SEPHS2 SLC28A1 HEBP1 DGAT1 SOWAHA ZNF511-PRAP1 FAM3D PRKCD SCAMP5 CAPN13 MLXIPL FBP1
VIPR1 B3GNT7 SLC37A1 SLC6A19 TLDC2 TRIM14 ANPEP TFF3 SMPD3 ACOX2 MUC3A NAT8B ZBTB7B MISP SPINK4 EPB41L3 GPRIN2 DGKA P2RY2 VILL GUCD1 TNFRSF14 LMTK1 ADH1C SLC22A23
GPD1 AQP7 IDH3A CIDEB GMDS NPC1L1 INAVA MICALL2 LRRC66 TNIK SOWAHB SERPINB1 SLC5A1 AFG3L2 TKFC ARHGEF16 SMIM24 KBTBD11 AKR1B10 HECTD3 TNFRSF11A NHERF4 DGKZ SLC5A11 AKAP1
PLEKHS1 PCK1 ZG16 BNIP5 C1orf115 ADH1B TPRN ANKRD9 SLC25A20 PPP1R14D GNA11 ARHGAP27 CLRN3 PLEKHA7 IFNLR1 GSTA1 ACACB TMEM82 CASP7 CASP1 CDC42BPG USH1C CDK18 SDHB EXOC3
C17orf78 ST14 AOC1 MYO7B SLC51B MTMR11 TSPAN8 SLC6A7 GPAT3 OTC REEP6 HTR4 VIL1 UQCRFS1 ACO2 ZNF488 RPS6KA1 CMBL MYRFL SDHA LCT CHAD NHERF1 PTK2B CREB3L3
PARP12 CYP2S1 PLEKHG6 SLC17A4 RNF19B CORO2A ALDOB CBR1 PLEK2 CDX2 TMEM176B SLC7A9 SFRP5 PRAG1 SYNPO MYH14 ERICH4 SEMA4G MYO15B INPP5J SLC2A5 TMEM54 DPEP1 FOXA3 MMP28
MYO18A ACE GDPD2 SLC5A9 GFI1 SLCO2B1 ATOH1 SLC13A2 CTSZ GPT OGDH CGN ESRRA SLC39A5 DLG3 PEPD GRAMD1B MMP15 AC004754.3 GBA2 SLC16A5 MFN2 ZZEF1 CCL24 TM4SF5
MS4A10 CLDN23 SACK1E RBM47 ACSS1 SLCO2A1 HHLA2 CES3 DNASE1 MYO5B SUSD6 C2CD2L UBA7 FUCA1 TMEM176A MTARC2 RALGPS1 TUBAL3 PIK3C2B CDHR5 RBP2 FAM3B PLA2G12B CYP2C18 ATP1A1
AMN MNX1 CDKN2B PHGR1 OSBPL7 SLC36A1 IRF8 REG3A NCK2 FA2H KLF13 EPB41L4B DOT1L ACOT7 GUCY2C CCL15 GHITM SYK DCAF11 ACAA2 ANKS4B TRIM15 DENND1C CPNE6 SLC23A1
IYD ALDH3A2 SPINK1 TTC7A PBLD LPCAT4 SLC45A3 WSCD1 CTD-2085J24.5 CHAT PCYT1A SDC1 TM4SF20 PLXNA2 BAIAP2L1 SGK2 HADHA CRACD SLC1A7 CHST5 LPIN2 UQCRC2 GATA4 TMEM164 CIMAP2

Transcription factor: VDR (vitamin D receptor)
